Organism: Mus musculus
Source: TISSUES (Jensen lab), knowledge channel; confidence from 1 to 5
Aspect: BrendaTissueOBO

Genes annotated directly: confidence 4, UniProtKB-RC (26):
4833439L19Rik, Arf2, Arpc5, Cyb561a3, Dctn5, Gabarapl1, Hadh, Hnrnpa1, Ivns1abp, Krt8, Leng9, Msmo1, Myh9, Nkd2, Nup50, Pdia4, Rnf181, Rrp7a, Sdcbp, Sf3b2, Slc25a3, Slc35f6, Tuba1b, Uba2, Vdac1,
Vps26a

Term: amnion
A thin, tough, membranous sac that encloses the embryo or fetus of a mammal, bird, or reptile. It is filled with a serous fluid in which the embryo is suspended.
Identifier: BTO:0000065
Parent terms: is a fetal membrane
